Phenotype: abnormal renal fat pad morphology
Species: Mus musculus
Database: Mouse Genome Informatics, Mammalian Phenotype annotations of single-gene genotypes
Description: any structural anomaly of the encapsulated adipose tissue associated with the kidney
Identifier: MP:0008902
Synonyms: abnormal adipose capsule of kidney morphology; abnormal perirenal fat capsule morphology; abnormal perirenal fat morphology; abnormal perirenal fat pad morphology
Parent terms: is a abnormal abdominal fat pad morphology
Child terms with annotated genes: increased renal fat pad weight (7); decreased renal fat pad weight (10)

Genes whose perturbation gives this phenotype (3):
- Clec2h (C-type lectin domain family 2, member h): Clec2h<tm1.1Apma>/Clec2h<tm1.1Apma> PMID:35318366
- Prdx3 (peroxiredoxin 3): Prdx3<tm1Hjha>/Prdx3<tm1Hjha> PMID:21902452
- Trp53inp1 (transformation related protein 53 inducible nuclear protein 1): Trp53inp1<tm1Acar>/Trp53inp1<tm1Acar> PMID:25828351

Further genes annotated to more specific terms (17):
- Ccny (cyclin Y)
- Lmna (lamin A)
- Socs2 (suppressor of cytokine signaling 2)
- Nucks1 (nuclear casein kinase and cyclin-dependent kinase substrate 1)
- Bscl2 (BSCL2 lipid droplet biogenesis associated, seipin)
- Adipor2 (adiponectin receptor 2)
- G0s2 (G0/G1 switch gene 2)
- Apol6 (apolipoprotein L 6)
- Esr1 (estrogen receptor 1 (alpha))
- Tnks (tankyrase, TRF1-interacting ankyrin-related ADP-ribose polymerase)
- Sprtn (SprT-like N-terminal domain)
- Pomc (pro-opiomelanocortin-alpha)
- Sh3pxd2b (SH3 and PX domains 2B)
- Htr2c (5-hydroxytryptamine (serotonin) receptor 2C)
- Plaat3 (phospholipase A and acyltransferase 3)
- Sik3 (SIK family kinase 3)
- Cyp19a1 (cytochrome P450, family 19, subfamily a, polypeptide 1)
